Gene set: Hepatocellular carcinoma childhood
Species: Homo sapiens
Database: Enrichr library Rare Diseases AutoRIF Gene Lists
Set type: genes associated with a disease
Resource: https://amp.pharm.mssm.edu/geneshot/

Genes (119):
- ABCB11 (ATP binding cassette subfamily B member 11)
- ABCB4 (ATP binding cassette subfamily B member 4)
- ADM (adrenomedullin)
- AFP (alpha fetoprotein)
- AGL (amylo-alpha-1,6-glucosidase and 4-alpha-glucanotransferase)
- AHCY (adenosylhomocysteinase)
- APC (APC regulator of Wnt signaling pathway)
- APOC3 (apolipoprotein C3)
- ARG1 (arginase 1)
- ASL (argininosuccinate lyase)
- ATP8B1 (ATPase phospholipid transporting 8B1)
- AXL (AXL receptor tyrosine kinase)
- BAD (BCL2 associated agonist of cell death)
- BCL10 (BCL10 immune signaling adaptor)
- BECN1 (beclin 1)
- BID (BH3 interacting domain death agonist)
- C2 (complement C2)
- C3 (complement C3)
- C6 (complement C6)
- CASP3 (caspase 3)
- CASP7 (caspase 7)
- CASP8 (caspase 8)
- CCNB1 (cyclin B1)
- CD34 (CD34 molecule)
- CD4 (CD4 molecule)
- CD5 (CD5 molecule)
- CD5L (CD5 molecule like)
- CD81 (CD81 molecule)
- CDC25A (cell division cycle 25A)
- CDK4 (cyclin dependent kinase 4)
- CEACAM5 (CEA cell adhesion molecule 5)
- CEBPA (CCAAT enhancer binding protein alpha)
- CFTR (CF transmembrane conductance regulator)
- CIC (capicua transcriptional repressor)
- CTNNB1 (catenin beta 1)
- CUL3 (cullin 3)
- CYP19A1 (cytochrome P450 family 19 subfamily A member 1)
- CYP2W1 (cytochrome P450 family 2 subfamily W member 1)
- DBP (D-box binding PAR bZIP transcription factor)
- DKK1 (dickkopf Wnt signaling pathway inhibitor 1)
- DLK1 (delta like non-canonical Notch ligand 1)
- DR1 (down-regulator of transcription 1)
- E2F1 (E2F transcription factor 1)
- EFS (embryonal Fyn-associated substrate)
- EMB (embigin)
- EPCAM (epithelial cell adhesion molecule)
- EPO (erythropoietin)
- EZH2 (enhancer of zeste 2 polycomb repressive complex 2 subunit)
- FABP1 (fatty acid binding protein 1)
- FABP7 (fatty acid binding protein 7)
- FAH (fumarylacetoacetate hydrolase)
- FAP (fibroblast activation protein alpha)
- FAS (Fas cell surface death receptor)
- FH (fumarate hydratase)
- G6PC1 (glucose-6-phosphatase catalytic subunit 1)
- GAN (gigaxonin)
- GAPDH (glyceraldehyde-3-phosphate dehydrogenase)
- GATA4 (GATA binding protein 4)
- GATA6 (GATA binding protein 6)
- GDA (guanine deaminase)
- GFAP (glial fibrillary acidic protein)
- GLI1 (GLI family zinc finger 1)
- GPC3 (glypican 3)
- GPC4 (glypican 4)
- GPD1 (glycerol-3-phosphate dehydrogenase 1)
- HCCS (holocytochrome c synthase)
- HEBP1 (heme binding protein 1)
- HFE (homeostatic iron regulator)
- HGF (hepatocyte growth factor)
- HHIP (hedgehog interacting protein)
- HP (haptoglobin)
- HSPA5 (heat shock protein family A (Hsp70) member 5)
- IDE (insulin degrading enzyme)
- IGF2 (insulin like growth factor 2)
- IL6 (interleukin 6)
- ITCH (itchy E3 ubiquitin protein ligase)
- JAK2 (Janus kinase 2)
- KEAP1 (kelch like ECH associated protein 1)
- LCN2 (lipocalin 2)
- LIF (LIF interleukin 6 family cytokine)
- LIPA (lipase A, lysosomal acid type)
- LYN (LYN proto-oncogene, Src family tyrosine kinase)
- MAK (male germ cell associated kinase)
- MARS1 (methionyl-tRNA synthetase 1)
- MPV17 (mitochondrial inner membrane protein MPV17)
- MTHFR (methylenetetrahydrofolate reductase)
- MYC (MYC proto-oncogene, bHLH transcription factor)
- NFE2L2 (NFE2 like bZIP transcription factor 2)
- NQO1 (NAD(P)H quinone dehydrogenase 1)
- NSD1 (nuclear receptor binding SET domain protein 1)
- PGP (phosphoglycolate phosphatase)
- PHF20 (PHD finger protein 20)
- PHF6 (PHD finger protein 6)
- PIP (prolactin induced protein)
- POLE (DNA polymerase epsilon, catalytic subunit)
- POMC (proopiomelanocortin)
- PTCH1 (patched 1)
- PTGS2 (prostaglandin-endoperoxide synthase 2)
- PTPN11 (protein tyrosine phosphatase non-receptor type 11)
- PTS (6-pyruvoyltetrahydropterin synthase)
- RAD17 (RAD17 checkpoint clamp loader component)
- RASSF1 (Ras association domain family member 1)
- RBMY1A1 (RNA binding motif protein Y-linked family 1 member A1)
- RECK (reversion inducing cysteine rich protein with kazal motifs)
- RELA (RELA proto-oncogene, NF-kB subunit)
- REN (renin)
- SERPINA1 (serpin family A member 1)
- STAT1 (signal transducer and activator of transcription 1)
- STAT3 (signal transducer and activator of transcription 3)
- STS (steroid sulfatase)
- TCF3 (transcription factor 3)
- TERT (telomerase reverse transcriptase)
- TFF3 (trefoil factor 3)
- TNF (tumor necrosis factor)
- TP53 (tumor protein p53)
- TYR (tyrosinase)
- URGCP (upregulator of cell proliferation)
- UROD (uroporphyrinogen decarboxylase)
- VIM (vimentin)
